Developmental absence of tooth
Homo sapiens, DisGeNET, all sources

UMLS: C0399352
Class: Congenital Abnormality

Score 0.3 or more (4):
- MSX1 (msh homeobox 1)
- LTBP3 (latent transforming growth factor beta binding protein 3)
- PAX9 (paired box 9)
- IRX5 (iroquois homeobox 5)

Score 0.1 to 0.3 (17):
EDA, WNT10A, EDAR, CACNA1S, DVL1, DVL3, FLNA, FZD2, NECTIN1, RPS6KA3, WNT5A, NOL11, FOXP1, IFT122, ARHGAP15, DCAF17, EDARADD

Score below 0.1, mostly text-mined (20):
FGFR1, FGF8, BMP4, CALML3, MAPK14, IHH, IRF6, MBL2, TGFA, TNF, CSRP3, FGF17, COTL1, MBL3P, CHDH, CHD7, OTOR, KISS1R, UBXN11, BOP
